# LY-317644

Organism: Homo sapiens
Source: Probes & Drugs

Targets (8):
- PRKCG (protein kinase C gamma): biochemical pActivity 5.19
- PRKCH (protein kinase C eta): biochemical pActivity 5.19
- PRKCE (protein kinase C epsilon): biochemical pActivity 5.19
- PRKCA (protein kinase C alpha): biochemical pActivity 5.19
- PRKCB (protein kinase C beta): biochemical pActivity 6.57
- PRKCQ (protein kinase C theta): biochemical pActivity 5.19
- PRKCD (protein kinase C delta): biochemical pActivity 5.19
- PRKCZ (protein kinase C zeta): biochemical pActivity 5.19
